Organism: Mus musculus
Source: miEAA, miRTarBase mature

microRNAs (1):
mmu-miR-19b-3p

microRNA set: Rin2
